ubiquitin ligase complex
Schizosaccharomyces pombe, Gene Ontology annotations

A protein complex that includes a ubiquitin-protein ligase and enables ubiquitin protein ligase activity. The complex also contains other proteins that may confer substrate specificity on the complex.

Identifier: GO:0000151
Parent terms: is a intracellular protein-containing complex; is a transferase complex
Child terms with annotated genes: nuclear ubiquitin ligase complex (30); cytoplasmic ubiquitin ligase complex (7); cullin-RING ubiquitin ligase complex (47); HULC complex (4); GID complex (8); Dsc E3 ubiquitin ligase complex (6); Rad6-Rad18 complex (1)
Aspect: cellular component
Evidence codes: IBA biological aspect of ancestor; IEA electronic annotation; IPI physical interaction; ISM sequence model; ISO sequence orthology; NAS non-traceable author statement

Genes annotated directly (7):
- btb1 (BTB/POZ family ubiquitin-type ligase substrate adaptor Btb1): part of, IPI with cul3 PMID:14527422
- btb3 (ubiquitin ligase Btb3): part of, IPI with cul3 PMID:14527422; IBA
- ubc7 (ubiquitin-conjugating enzyme Ubc7): part of, ISO
- pof15 (F-box protein): part of, NAS
- ufd2 (ubiquitin-protein ligase E4): part of, IEA
- apc2 (anaphase-promoting complex cullin family subunit Apc2): part of, IEA
- btb2 (BTB/POZ family ubiquitin-type ligase substrate adaptor Btb2): part of, IPI with cul3 PMID:14527422; IBA

Genes annotated directly: part of, IBA (7):
dbl4, gid8, ipa1, itt1, SPOM_SPAPJ691.02, ubr1, ubr11

Genes annotated directly: part of, ISM (6):
pof6 pof10 pof9 pof3 pof12 pof13

Further genes annotated to more specific terms (74):
- apc10 (anaphase-promoting complex substrate recognition subunit Apc10)
- apc11 (anaphase-promoting complex ubiquitin -protein ligase E3 subunit Apc11)
- apc13 (anaphase-promoting complex TPR lobe accessory factor Apc13)
- apc14 (anaphase-promoting complex subunit Apc14)
- apc15 (anaphase-promoting complex platform subcomplex scaffold subunit Apc15)
- apc5 (anaphase-promoting complex platform subcomplex scaffold TPR subunit Apc5)
- brc1 (BRCT domain protein Brc1)
- brl1 (histone H2B-K119 ubiquitin ligase complex (HULC) subunit, ubiquitin-protein ligase E3 Brl1)
- brl2 (histone H2B-K119 ubiquitin ligase complex (HULC) subunit, ubiquitin-protein ligase E3 Brl2)
- cdc48 (AAA family ATPase CDC48)
- cdt2 (WD repeat protein Cdt2)
- clr4 (histone lysine H3-K9 methyltransferase (Suv39) Clr4)
- cue1 (CUE domain-containing Cue1/4 family protein)
- cul1 (cullin 1)
- cul3 (cullin 3)
- cul4 (CLRC complex subunit, cullin 4)
- cut20 (anaphase-promoting complex platform subcomplex scaffold WD repeat subunit Apc4/Cut20)
- cut23 (anaphase-promoting complex TPR lobe subcomplex subunit Apc8)
- cut4 (anaphase-promoting complex platform subcomplex scaffold subunit Apc1)
- cut9 (anaphase-promoting complex TPR lobe subcomplex subunit Cut9/Apc6)
- dca7 (WD repeat-containing protein)
- ddb1 (protein Ddb1)
- der1 (Der1 family protein)
- dsc1 (ubiquitin-protein ligase E3)
- dsc2 (Dsc E3 ligase complex subunit Dsc2)
- dsc3 (protein dsc3)
- dsc4 (DSC E3 ubiquitin ligase complex subunit Dsc4)
- dsc5 (UBA/UAS domain-containing protein)
- fbh1 (DNA helicase I, ubiquitin ligase F-box adaptor Fbh1)
- gid1 (GID complex subunit, Ran GTPase binding protein Gid1)
- gid10 (Vid24 family protein)
- gid2 (ubiquitin-protein ligase E3)
- gid4 (Vid24 family vesicle protein)
- gid5 (protein Gid5)
- gid7 (WD repeat-containing protein)
- gid9 (ubiquitin ligase complex subunit)
- glm2 (ubiquitin-protein transferase inhibitor Glm2)
- hcn1 (anaphase-promoting complex TPR lobe accessory factor subunit Hcn1/Apc12)
- hrd1 (synviolin family ubiquitin-protein ligase Hrd1)
- hrd3 (HRD ubiquitin ligase complex subunit)
- iqw1 (WD repeat-containing protein)
- knd1 (cullin-associated NEDD8-dissociated protein 1)
- mfr1 (ubiquitin ligase Mfr1)
- mms1 (E3 ubiquitin ligase complex subunit Mms1)
- mus7 (DNA repair protein Mus7/Mms22)
- ned8 (ubiquitin-like protein modifier for cullin Ned8)
- npl4 (ubiquitin ligase complex subunit Npl4)
- nuc2 (anaphase-promoting complex TPR lobe subcomplex subunit Apc3)
- pof1 (F-box/WD repeat-containing protein Pof1)
- pof11 (F-box/WD repeat protein Pof11)
- pof14 (F-box protein Pof14)
- pof2 (F-box protein Pof2)
- pof5 (F-box protein Pof5)
- pof7 (F-box protein Pof7)
- pop1 (cullin 1 adaptor protein Pop1)
- pop2 (F-box/WD repeat protein Pop2)
- raf1 (CLRC ubiquitin ligase complex WD repeat subunit Raf1/Dos1)
- raf2 (CLRC ubiquitin ligase complex subunit Raf2)
- rbx1 (SCF ubiquitin ligase complex subunit Rbx1)
- rfp1 (SUMO-targeted ubiquitin-protein ligase subunit Rfp1)
- rfp2 (SUMO-targeted ubiquitin-protein ligase subunit Rfp2)
- rhp18 (postreplication repair E3 ubiquitin-protein ligase)
- rhp6 (ubiquitin-conjugating enzyme E2 2)
- rhp7 (DNA repair protein)
- rik1 (CLRC ubiquitin ligase complex WD repeat protein Rik1)
- san1 (RING finger protein)
- shf1 (histone H2B-K119 ubiquitin ligase complex (HULC) subunit Shf1)
- skp1 (SCF ubiquitin ligase complex subunit Skp1)
- slp1 (ubiquitin ligase Slp1)
- slx8 (SUMO-targeted ubiquitin-protein ligase E3 Slx8)
- suc1 (cyclin-dependent protein kinase regulatory subunit Suc1)
- ufd1 (Hrd1 ubiquitin ligase complex subunit Ufd1)
- wdr21 (WD-repeat family protein wdr21)
- wdr70 (WD repeat-containing protein)
